GO term: tRNA (guanine(6)-N2)-methyltransferase activity
Species: Macaca mulatta
Database: Gene Ontology annotations
Description: Catalysis of the reaction: guanosine(6) in tRNA + S-adenosyl-L-methionine = H+ + N(2)-methylguanosine(6) in tRNA + S-adenosyl-L-homocysteine.
Identifier: GO:0160117
Synonyms: m(2)G6 methyltransferase; methyltransferase Trm14
Parent terms: is a N-methyltransferase activity; is a tRNA (guanine) methyltransferase activity
Aspect: molecular function
Evidence codes: IEA electronic annotation

Genes annotated directly (1):
- THUMPD3 (THUMP domain containing 3): enables, IEA
